Organism: Drosophila melanogaster
Source: Gene Ontology annotations
Aspect: biological process
Evidence codes: IBA biological aspect of ancestor; IEA electronic annotation; IMP mutant phenotype; ISS sequence or structural similarity

Genes annotated directly (7):
- Adss (Adenylosuccinate synthetase): involved in, IEA
- bur (burgundy): involved in, IEA
- CG11089 (uncharacterized protein): involved in, IEA; ISS
- Paics (PAICS bifunctional enzyme): involved in, IEA
- Pfas (Phosphoribosylformylglycinamidine synthase): involved in, ISS; IBA
- Prat (Phosphoribosylamidotransferase): involved in, IMP PMID:8150282; IBA
- ras (raspberry): involved in, IEA; ISS

Genes annotated directly: involved in, IBA (4):
Gart, CG2246, Prps, Prat2

Further genes annotated to more specific terms (81):
- Ac13E (Adenylyl cyclase 13E)
- Ac3 (Adenylate cyclase 3)
- Ac76E (Adenylyl cyclase 76E)
- Ac78C (Adenylyl cyclase 78C)
- ACXA (Adenylyl cyclase X A)
- ACXB (Adenylyl cyclase X B)
- ACXC (Adenylyl cyclase X C)
- ACXD (Adenylyl cyclase X D)
- ACXE (Adenylyl cyclase X E)
- Adk1 (Adenosine kinase 1)
- Adk2 (Adenosine kinase 2)
- Adk3 (Adenosine kinase 3)
- Adsl (Adenylosuccinate lyase)
- Ak2 (Adenylate kinase 2)
- Ak3 (Adenylate kinase 3)
- AMPdeam (AMP deaminase)
- Aprt (Adenine phosphoribosyltransferase)
- ATPsynB (ATP synthase, subunit B)
- ATPsynbeta (ATP synthase, beta subunit)
- ATPsynbetaL (ATP synthase, beta subunit-like)
- ATPsynC (ATP synthase, subunit C)
- ATPsynCF6 (ATP synthase, coupling factor 6)
- ATPsynCF6L (ATP synthase, coupling factor 6-like)
- ATPsynD (ATP synthase, subunit D)
- ATPsyndelta (ATP synthase, delta subunit)
- ATPsynE (ATP synthase, subunit E)
- ATPsynepsilonL (ATP synthase, epsilon subunit-like)
- ATPsynF (ATP synthase, subunit F)
- ATPsynG (ATP synthase, subunit G)
- ATPsyngamma (ATP synthase, gamma subunit)
- ATPsynGL (ATP synthase, subunit G-like)
- ATPsynO (ATP synthase, oligomycin sensitivity conferring protein)
- awd (abnormal wing discs)
- blw (bellwether)
- CG10738 (uncharacterized protein)
- CG11811 (uncharacterized protein)
- CG12016 (uncharacterized protein)
- CG13474 (uncharacterized protein)
- CG15458 (uncharacterized protein)
- CG15459 (uncharacterized protein)
- CG16758 (uncharacterized protein)
- CG17300 (uncharacterized protein)
- CG18128 (uncharacterized protein)
- CG31183 (uncharacterized protein)
- CG3216 (uncharacterized protein)
- CG32301 (uncharacterized protein)
- CG32305 (uncharacterized protein)
- CG33958 (uncharacterized protein)
- CG34357 (uncharacterized protein)
- CG42637 (uncharacterized protein)
- CG43373 (uncharacterized protein)
- cn (cinnabar)
- Datp (Diadenosine tetraphosphatase)
- dnk (deoxyribonucleoside kinase)
- Gyc32E (Guanylyl cyclase at 32E)
- Gyc76C (Guanylyl cyclase at 76C)
- Gyc88E (Guanylyl cyclase at 88E)
- Gyc89Da (Guanylyl cyclase at 89Da)
- Gyc89Db (Guanylyl cyclase at 89Db)
- Gycalpha99B (Guanylyl cyclase alpha-subunit at 99B)
- Gycbeta100B (Guanylyl cyclase beta-subunit at 100B)
- knon (knotted onions)
- mt:ATPase6 (mitochondrial ATPase subunit 6)
- mt:ATPase8 (mitochondrial ATPase subunit 8)
- Naam (Nicotinamide amidase)
- Nadk1a (NAD kinase 1a)
- Nadk1b (NAD kinase 1b)
- Nadk2 (NAD kinase 2, mitochondrial)
- Nadsyn (NAD synthetase)
- Naprt (Nicotinate phosphoribosyltransferase)
- Neb-cGP (Neb-cGP)
- nmdyn-D6 (nmdyn-D6)
- nmdyn-D7 (nmdyn-D7)
- Nmnat (Nicotinamide mononucleotide adenylyltransferase)
- Papss (PAPS synthetase)
- rut (rutabaga)
- SdhAL (Succinate dehydrogenase, subunit A (flavoprotein)-like)
- SdhBL (Succinate dehydrogenase, subunit B (iron-sulfur)-like)
- SdhCL (Succinate dehydrogenase, subunit C-like)
- SdhD (Succinate dehydrogenase, subunit D)
- sun (stunted)

GO term: purine nucleotide biosynthetic process
The chemical reactions and pathways resulting in the formation of a purine nucleotide, a compound consisting of nucleoside (a purine base linked to a deoxyribose or ribose sugar) esterified with a phosphate group at either the 3' or 5'-hydroxyl group of the sugar.
Identifier: GO:0006164
Synonyms: purine nucleotide anabolism; purine nucleotide biosynthesis; purine nucleotide formation; purine nucleotide synthesis
Parent terms: is a purine nucleotide metabolic process; is a nucleotide biosynthetic process; is a purine-containing compound biosynthetic process
Child terms with annotated genes: NADP+ biosynthetic process (3); purine ribonucleotide biosynthetic process (78); purine deoxyribonucleotide biosynthetic process (1); NAD+ biosynthetic process (8); purine nucleotide salvage (13)
